Organism: Aspergillus nidulans FGSC A4
Source: Gene Ontology annotations
Aspect: biological process
Evidence codes: IBA biological aspect of ancestor; IEA electronic annotation; IEP expression pattern; IGI genetic interaction; IMP mutant phenotype; ISA sequence alignment

Genes annotated directly (7):
- mpkC (mitogen-activated protein kinase mpkC): acts upstream of or within, ISA PMID:15882418
- nikA: involved in, IBA | acts upstream of or within, IMP PMID:19584543
- pbsA: involved in, IGI with SGD:S000003664 PMID:15882418; IMP PMID:15882418; IBA; IEA
- sakA (mitogen-activated protein kinase hogA): acts upstream of or within, IEP PMID:11918796; IMP PMID:11918796
- srrA: acts upstream of or within, IMP PMID:17630329; IMP PMID:19584543
- sskA (protein sskA): involved in, IMP PMID:15882418 | acts upstream of or within, IMP PMID:17630329; IMP PMID:19584543
- sskB (putative MAP kinase kinase kinase SskB): acts upstream of or within, IMP PMID:15882418

Further genes annotated to more specific terms (2):
- ANIA_01545 (protein phosphatase 2A regulatory subunit CDC55)
- gldB (D-arabinose 1-dehydrogenase (NAD(P)(+)) gldB)

GO term: cellular hyperosmotic response
Any process that results in a change in state or activity of a cell (in terms of movement, secretion, enzyme production, gene expression, etc.) as a result of detection of, or exposure to, a hyperosmotic environment, i.e. an environment with a higher concentration of solutes than the organism or cell.
Identifier: GO:0071474
Synonyms: cellular HOG response; cellular hypertonic response; cellular response to hypertonicity
Parent terms: is a hyperosmotic response; is a cellular response to osmotic stress
Child terms with annotated genes: intracellular accumulation of glycerol (1); cellular hyperosmotic salinity response (1)
